Set: Nucleus of the lateral olfactory tract
Species: Mus musculus
Database: Enrichr library Allen Brain Atlas
Set type: genes expressed above or below the brain average in a brain structure
Resource: http://www.brain-map.org/

Up-regulated or higher (373):
Abcg2, Abhd5, Acap3, Ccr10, Acot8, Adamts13, Adcy4, Adcy6, Adgre5, Adm, Aebp1, Aimp2, Aldh16a1, Aldh18a1, Aldh3b1, Angptl7, Ankmy2, Antxr2, Ap2m1, Arl4a, Armc7, Arr3, Atg4a, Atp6v0d2, Aurkb,
Aurkc, Avp, Bambi, Bcl2l12, Bcl9l, Bdh2, Bik, Bloc1s1, Bnip2, Bnipl, Bpifb3, Btg4, Btn2a2, C12ORF50, C15ORF48, C16ORF93, C19ORF25, C19ORF44, C1ORF228, C4ORF26, C6ORF211, C9ORF85, Cav1, Cbx5, Ccdc122,
Ccdc42, Ccdc59, Ccdc93, Ccin, Cckar, Ccl11, Ccnb1, Ccrl2, Cd163, Cdc42ep5, Cdc73, Cdh16, Cdh19, Cdo1, Cer1, Chad, Chek1, Chmp4c, Cldn10, Clec7a, Cmtm7, Cnfn, Cog8, Commd5, Cops8,
Crabp2, Crisp2, Crybb1, Csnk2a2, Scp2, Cuzd1, Cxcl13, Cyb5rl, Cyp27b1, CYP3A7, Dach2, Dact1, Dcbld1, Deup1, Dhrs11, Disc1, Dlg5, Dmbt1, Dmrtb1, Dnase1l3, Dpm3, Dsg1a, E2f2, Ears2, Ebf4,
Eefsec, Efhc1, Egfr, Eif4a3, Eif4ebp3, Eif4enif1, Emp3, Ephx3, Eps8l1, Epx, Erlin1, Etaa1, F8, Fahd1, Fbxo43, Fbxo8, Fcgr2b, Fgr, Fhl1, Fign, Fli1, Flt3l, Foxl1, Fras1, Fstl5,
G3bp1, Galnt11, Galnt5, Gata3, Gbp2, Gch1, Gfod2, Gja3, Gja5, Glra3, Gnaz, Gnb1l, Gngt2, Gnmt, Gnpat, Gnrh1, Golph3l, Gp1bb, Gpa33, Gpc6, Gprc6a, Grin1, Grin3a, Gtf2h1, Hand1,
Hinfp, Hnf4g, Hoxa4, Hoxb1, Hsd3b1, Hsd3b7, Hspa1l, Htr5a, Hyal3, Iapp, Icos, Igbp1, Ikzf1, Il17a, Il20ra, Il2rg, Ildr1, Inmt, Insyn2a, Irag1, Irak3, Kcnb2, Kcne4, Kcnk5, Kcnv2,
Kctd19, Klhl10, Klhl36, Klhl5, Klk12, Kprp, Krt27, Kti12, Lamp3, Lck, Lenep, Lim2, Lime1, Lmbr1l, Lmo1, Lonrf3, Lpin3, Lrba, Lrrc10, Lrrc18, Lrrc25, Lrrc55, Lrrc69, Lsm12, Lyl1,
Lypd1, Lysmd3, Macrod1, Mad2l1bp, Magt1, Marcksl1, Marveld2, Matn1, Mc4r, Mcm4, Med11, Meltf, Mep1a, Mfng, Mia2, Mical2, Mn1, Mogat2, Mrgprx2, Mro, Mrpl27, Mst1r, Mtmr10, Mtrf1l, Myf6,
N4bp1, Nfxl1, Nle1, Nme3, Noxa1, Npas4, Nphs2, Nr1h4, Nr1i3, Nr2e1, Nrm, Nuak1, Nup160, Nup43, Nupr1, Nyx, Oma1, Osgin1, Pabpc1l, Pah, Pbld1, Pcdha4, Pde6a, Pdgfrl, Peli2,
Pfas, Ggt1, Pglyrp3, Pigm, Piwil1, Plac1, Plekha1, Plekhg4, Plin5, Pnck, Pnlip, Pnmt, Postn, Pou2af1, Ppm1g, Proc, Prr15l, Prss21, Prss46, Ptf1a, Ptpn6, Pum1, Rad51ap1, Rasl11a, Rcc1l,
Rccd1, REG1A, Rftn1, Rhbdf2, Rin2, Rnase4, Rnf167, Rnf183, Rnpepl1, Ror2, Rpl21, Rprm, Rspo3, Rtl3, Runx1t1, Sall1, Scg2, Scn5a, Septin14, Sfxn1, Sgcd, Sgk2, Sim1, Six1, Slc13a5,
Slc16a8, Slc1a7, SLC22A24, Slc23a1, Slc25a32, Slc33a2, Slc41a3, Slc43a1, Slc44a3, Slc44a4, Slc52a2, Slc67a2, Slco4c1, Slpi, Smc5, Smpd2, Smpx, Smyd3, Snip1, Snx20, Soat2, Spice1, Spink1, Spon2, Sptlc1,
Srd5a2, Sstr1, Stc1, Synpr, Tacr1, Tap2, Tasp1, Tbpl1, Tceal9, Tcf21, Tdrd3, Tekt3, Terf2ip, Thumpd1, Tmc4, Tmc6, Tmcc3, Tmem128, Tmem213, Tmem219, Tmem239, Tmem65, Tmlhe, Tmprss11a, Tnfaip3,
Tox3, Tram2, Trim26, Tsga10ip, TTC30A, Ttll3, Ucp2, Uhrf1, Vil1, Vrk2, Vwa2, Wdpcp, Wfikkn2, Wipf1, Wnt1, Wnt3a, Zbtb34, Zfp263, Zfp354a, ZNF334, ZNF362, Znrf2, Zswim3

Down-regulated or lower (371):
Abhd14a, Abi1, ACSM2A, Acyp1, Adamts12, Adamtsl2, Adgrd1, Adgrg1, Adipor2, Aifm3, Ak4, Aktip, Amn, Ank, Ankrd29, Antkmt, Dao, Dok1, Asb13, Asb14, Asb5, Atic, Atp11a, Atp6v1g2, Atrx,
Auh, B3galnt2, Bbx, Bcat1, Best1, Bltp3a, Brdt, Bysl, C12ORF65, C14ORF166, C15ORF27, C16ORF86, C17ORF62, C22ORF23, C2ORF81, C3ORF20, C9orf72, Cabyr, Calr3, Carmil1, Casp9, Ccdc116, Ccl17, Ccnl1, Cdc23,
Cdk5rap2, Cdkl1, Cel, Cep295nl, Chat, Chchd1, Cib3, Cish, Ckap5, CLCA4, Cldn22, Clec10a, Cnn3, Cnst, Col15a1, Col2a1, Cops3, Cplx1, Cpne1, Cpsf4, Cpvl, Crybb2, Cstb, Cttnbp2nl, Cxcl3,
CXORF23, Cyth1, Dand5, Ddit3, Dmac2l, Dnmt3a, Dytn, Ehmt1, Eif1b, Eif2b5, Eif3k, Entrep1, Ephb1, Esrrg, Etfa, Etfb, Exog, Exosc1, Eya4, Fam135a, Fam193a, Fam53c, Fam8a1, Fam98b, Fbxl17,
Fbxw8, Fgf17, Fn3k, Fnip2, Fsip2, Fut4, Gab1, Galc, Gcn1, Gdf3, Gemin5, Gga3, Glb1l3, Gnb3, Gpbp1l1, Gpm6a, Grem1, Grm6, Gys1, Hagh, Has2, Haus2, Hdhd3, Hdx, Hecw2,
Helq, Hexim2, Hoxa5, Hp, Hspa8, Iah1, Iars2, Idua, Iho1, Il17re, Il36a, Immt, Itfg2, Itgb1bp1, Itgb3, Jam3, Jrkl, Kcnk7, Kcp, KIAA1614, Kif26a, Klc4, Klhl14, Klhl17, Klhl34,
Krt6b, Larp4, Letm2, Lingo4, Llgl1, LOC101929469, LOC102723899, Lrrc46, Lypla1, Mageb5, Marchf11, Mars2, Matn3, Pcm1, Mdga2, Med18, Med19, Mgmt, Micall1, Mlana, Morn1, Mospd2, Mrpl34, Mrpl47, Msh6,
Msl3, Mthfd1, Mtor, Mtrex, Mtrr, Mutyh, Myo1d, Mypop, Naaladl1, Nap1l3, Nars1, Nbeal2, Ncapg, Ndufaf2, Ndufc1, Neu1, Neurog1, Nfasc, Nfe2l3, Nkain3, Nmral1, Npc1, Nprl3, Nr1d2, Nr2e3,
Nrbp1, Nt5dc1, Nudcd1, Nup210, Ociad1, Or52b4, Or56a3, Orai2, Ostn, P2rx4, Pabpc5, Pak1ip1, Pcgf3, Pcid2, Pdcd1, Pex13, Pgam1, Pgc, Phb1, Phf8, Phlpp1, Pik3ip1, Pla2g1b, Pla2g4f, Plaa,
Pmm2, Pnliprp1, Pnma5, Pold4, Polr1f, Ppfibp2, Pptc7, Prkn, Prkra, Prmt7, Prpsap1, Prr18, Prune2, Psat1, Psmb2, Psme3ip1, Ptchd1, Pter, Ptprm, Purg, Pus7l, Pusl1, Rab39b, Rd3, Rdh14,
Reps2, Rfx6, Rgs5, Rgs6, Rgs9bp, Rhog, Ring1, Rnf103, Ros1, Rpl30, Rps6ka1, Rrp1b, Ruvbl2, Sall3, Scand1, Scgb1a1, Scgn, Sdcbp, Sec24a, Sec24b, Sema4a, Sema7a, Septin2, Septin7, Setx,
Sgo2a, Sgpl1, Sh2d1b1, Skic3, Slc10a1, Slc12a5, Slc16a12, Slc22a15, Slc25a39, Slc35b1, Slc35d2, Slc37a2, Slc39a14, Slc5a12, Slc61a1, Smarcd2, Smc2, Snapc3, Snph, Snrnp35, Snw1, Snx29, Acat2, Sod1, Sp1,
Srd5a3, Srsf11, Stag2, Stard5, Stk25, Stk31, Stk38l, Stox1, Suclg1, Syce1, Tbc1d23, Tbcd, Tektl1, Thsd4, Thy1, Tifa, Tigd2, Tiparp, Tlcd3b, Tlnrd1, Tlr1, Tlr5, Tmc3, Tmem214, Tmem238,
Tmem74, Tmprss5, Tmt1a, Tom1l2, Tpd52l2, Trim3, Trpm5, Tsga10, Tsga13, Tspan11, Tube1, Txndc17, Tyw1, Ube3c, Ubr1, Ugcg, Unc5b, Urod, Veph1, Wdtc1, Wnt6, Wnt7b, Wnt8b, Xbp1, Xpc,
Xrn1, Zbtb4, Zbtb40, Zdhhc9, Zfc3h1, Zfp1, Zfp182, Zfp260, Zfp354b, Zfp407, Zfp687, Zfp704, Zfp91, ZNF266, ZNF383, ZNF519, ZNF707, ZNF804B, Znrf4, Zswim5, Zup1
